Organism: Mus musculus
Source: Rat Genome Database disease ontology annotations
Evidence codes: IAGP association of genotype and phenotype; ISO sequence orthology

Genes annotated directly (10):
- Igf1r (insulin-like growth factor I receptor): ISO from ClinVar PMID:25741868
- Gata3 (GATA binding protein 3): ISO from ClinVar PMID:14985365
- Myorg (myogenesis regulating glycosidase (putative)): IAGP from MouseDO
- Wdr45 (WD repeat domain 45): ISO from ClinVar PMID:32581362
- Polr3b (polymerase (RNA) III (DNA directed) polypeptide B): ISO from ClinVar
- Slc20a2 (solute carrier family 20, member 2): IAGP from MouseDO; ISO from ClinVar PMID:16199547
- Cacna1a (calcium channel, voltage-dependent, P/Q type, alpha 1A subunit): ISO from ClinVar PMID:25741868
- Piga (phosphatidylinositol glycan anchor biosynthesis, class A): ISO from ClinVar PMID:25741868
- Pdgfrb (platelet derived growth factor receptor, beta polypeptide): IAGP from MouseDO
- Pdgfb (platelet derived growth factor subunit B): ISO from ClinVar PMID:25741868

Further genes annotated to more specific terms (18):
Jam2 Rnaseh2b Duox2 Usp18 Xpr1 Lsm11 Rnaseh2c Rrp12 Gm53191 Dok7 Cmpk2 Ifih1 Rnaseh2a Naa60 Isg15 Trex1 Adar Samhd1

Disease: basal ganglia calcification
A basal ganglia disease characterized by the presence of abnormal calcium deposits of unknown cause in the brain; has symptom dementia, psychosis, mood swings and loss of acquired motor skills.
Identifier: DOID:0060230
Synonyms: Fahr disease
Parent terms: is a calcinosis; is a basal ganglia disease
Child terms with annotated genes: Aicardi-Goutieres syndrome (11); immunodeficiency 38 (1); Idiopathic Basal Ganglia Calcification 4 (1); Idiopathic Basal Ganglia Calcification 5 (1); Idiopathic Basal Ganglia Calcification 6 (1); Idiopathic Basal Ganglia Calcification 8 (1); Idiopathic Basal Ganglia Calcification 7 (1); Idiopathic Basal Ganglia Calcification 1 (8); Idiopathic Basal Ganglia Calcification 9 (1); Idiopathic Basal Ganglia Calcification, Childhood Onset (2); Idiopathic Basal Ganglia Calcification 10 (1); Idiopathic Basal Ganglia Calcification 11 (1)
